Organism: Saccharomyces cerevisiae S288C
Source: Gene Ontology annotations
Aspect: molecular function
Evidence codes: IBA biological aspect of ancestor; IEA electronic annotation; ISS sequence or structural similarity

Genes annotated directly (1):
- CCC2 (Cu(2+)-transporting P-type ATPase CCC2): enables, IEA; ISS; IBA

GO term: P-type monovalent copper transporter activity
Enables the transfer of a solute or solutes from one side of a membrane to the other according to the reaction: ATP + H2O + Cu+(in) = ADP + phosphate + Cu+(out).
Identifier: GO:0140581
Parent terms: is a copper ion transmembrane transporter activity; is a P-type ion transporter activity; is a ATPase-coupled monoatomic cation transmembrane transporter activity
